microRNA set: cellular response to catecholamine stimulus (GO:0071870)
Species: Mus musculus
Database: miEAA, GO Annotations indirect mature

microRNAs (11):
mmu-miR-182-5p, mmu-miR-15a-5p, mmu-miR-9-5p, mmu-miR-19b-3p, mmu-miR-301b-3p, mmu-miR-133a-3p, mmu-miR-3064-5p, mmu-miR-34b-5p, mmu-miR-3085-3p, mmu-miR-207, mmu-miR-24-3p
